GO term: rRNA 3'-end processing
Species: Caenorhabditis elegans
Database: Gene Ontology annotations
Description: Any process involved in forming the mature 3' end of an rRNA molecule.
Identifier: GO:0031125
Synonyms: rRNA 3' end processing
Parent terms: is a rRNA processing; is a RNA 3'-end processing
Child terms with annotated genes: endonucleolytic cleavage to generate mature 3'-end of SSU-rRNA from (SSU-rRNA, 5.8S rRNA, LSU-rRNA) (1); exonucleolytic trimming to generate mature 3'-end of 5.8S rRNA from tricistronic rRNA transcript (SSU-rRNA, 5.8S rRNA, LSU-rRNA) (11)
Aspect: biological process
Evidence codes: IBA biological aspect of ancestor

Genes annotated directly (3):
- C05C8.5 (Exonuclease domain-containing protein): involved in, IBA
- pqe-1 (Putative RNA exonuclease pqe-1): involved in, IBA
- Y56A3A.33 (Exonuclease domain-containing protein): involved in, IBA

Further genes annotated to more specific terms (12):
crn-3, crn-4, eri-1, exos-1, exos-2, exos-3, exos-7, exos-8, exos-9, M02B7.2, R02D3.8, rps-21
